Organism: Drosophila melanogaster
Source: Gene Ontology annotations
Aspect: cellular component
Evidence codes: IDA direct assay; IEA electronic annotation

Genes annotated directly (15):
- CCDC151 (Coiled-coil domain containing protein 151): located in, IDA PMID:24067530
- Cpn (Calphotin): located in, IDA PMID:8434015
- dco (discs overgrown): located in, IDA PMID:26082158
- Efa6 (Exchange factor for Arf 6): located in, IDA PMID:31718774
- fry (furry): located in, IDA PMID:15479641
- Gr33a (Gustatory receptor 33a): located in, IDA PMID:19765987
- Ir75a (Ionotropic receptor 75a): located in, IDA PMID:27776356; IEA
- Ir75b (Ionotropic receptor 75b): located in, IEA
- Ir75c (Ionotropic receptor 75c): located in, IEA
- Lrrk (Leucine-rich repeat kinase): located in, IDA PMID:26216903
- orb2 (orb2): located in, IDA PMID:21900268; IDA PMID:22284910
- per (period): located in, IDA PMID:26082158
- Pka-C1 (Protein kinase, cAMP-dependent, catalytic subunit 1): located in, IDA PMID:25017992
- Tob (Transducer of ERBB2): located in, IDA PMID:24523662
- trc (tricornered): located in, IDA PMID:15479641

Further genes annotated to more specific terms (175):
Arl8, Zmynd10, slo, armi, Gr10b, Gr43a, dock, Gr36c, Rab8, Gr98b, Sac1, sNPF, Vps36, Gr22f, Shal, Sarm, Pdf, Gr66a, Gr59d, Rab3-GEF, Pdi, Gr63a, Apc2, rogdi, ringer,
klg, Gr47b, Ptp4E, Gr57a, rpk, Gr21a, Gr77a, Ten-a, fra, na, Gr97a, kra, Rab2, Gr32a, Gr98c, Fsn, Rab39, Gr36a, hig, Rab5, Gr22a, Ir84a, Gr98a, Rab14, Gr22c,
path, SH3PX1, Gr93d, Appl, pcm, Gr10a, futsch, erm, Gr59f, Rab18, Akt, Shawl, Gr59c, Tao, Gr23a, sn, Neurochondrin, DAT, Nmnat, drl, CG34353, Rab23, mas, Gr22e, Rab6,
HDAC6, Gr58c, CCKLR-17D1, Gr47a, Efhc1.1, Gr8a, spn-F, Pal1, PICK1, Gr68a, Or83a, robo1, Gr9a, Gr58a, Rdl, Rab4, RabX4, Fmr1, Trpgamma, Dfd, Gr39a, Bace, Gr2a, Or23a, Gr59a,
Srpk79D, RabX6, Gr89a, Glut3, hmw, Ten-m, Lis-1, SK, ple, me31B, SIDL, Gr59b, Sh, Snmp1, Rab35, Rab10, snz, Gr94a, bol, Gr59e, rsh, Dscam1, Myo10A, kcc, NetB,
Gr36b, brat, Fbxl4, Gr93b, Rab7, Gr98d, Gr22b, Rab11, CG7166, Dcp-1, bel, Gr22d, Imp, Gr39b, wrapper, br, rg, Nak, stau, Dnai2, Rab19, shrb, Pdfr, Ir25a, Ubr3,
Gr58b, didum, Gr28a, Gr28b, fne, Lapsyn, Catsup, tok, Gr93c, Gr85a, CG13506, CalpA, RpL10, Shaw, ktub, X11L, Rab1, Gr93a, Trim9, smo, S6kII, Nrg, Cdk5alpha, bero, nompC

GO term: cell body
The portion of a cell bearing surface projections such as axons, dendrites, cilia, or flagella that includes the nucleus, but excludes all cell projections.
Identifier: GO:0044297
Synonyms: cell soma
Parent terms: is a cellular anatomical structure
Child terms with annotated genes: neuronal cell body (177); cell body membrane (6)
